autoinflammatory syndrome with pyogenic bacterial infection and amylopectinosis
Homo sapiens, GenCC gene-disease validity submissions

Identifier: MONDO:0017992

Genes (2):
- RBCK1 (RANBP2-type and C3HC4-type zinc finger containing 1): supportive (autosomal recessive, Orphanet) PMID:23104095
- RNF31 (ring finger protein 31): supportive (autosomal recessive, Orphanet) PMID:26008899
